GOBP_VESICLE_UNCOATING
Homo sapiens, MSigDB 2026.2.Hs, GO biological process

vesicle uncoating

Exact source: GO:0072319

Members (10):
- VPS4A (vacuolar protein sorting 4 homolog A)
- CLTC (clathrin heavy chain)
- GAK (cyclin G associated kinase)
- HSPA8 (heat shock protein family A (Hsp70) member 8)
- SH3GL1 (SH3 domain containing GRB2 like 1, endophilin A2)
- DNAJC6 (DnaJ heat shock protein family (Hsp40) member C6)
- SYNJ1 (synaptojanin 1)
- SHISA5 (shisa family member 5)
- CLTB (clathrin light chain B)
- CLTA (clathrin light chain A)
